plasma membrane signaling receptor complex (GO:0098802)
Homo sapiens, miEAA, GO Annotations indirect mature

microRNAs (210):
hsa-miR-1225-3p hsa-miR-1233-3p hsa-miR-1247-3p hsa-miR-1249-5p hsa-miR-1251-3p hsa-miR-1253 hsa-miR-125a-5p hsa-miR-1277-5p hsa-miR-129-5p hsa-miR-1293 hsa-miR-1304-5p hsa-miR-1343-5p hsa-miR-135a-5p hsa-miR-135b-5p hsa-miR-136-3p hsa-miR-146a-5p hsa-miR-146b-5p hsa-miR-149-3p hsa-miR-16-5p hsa-miR-1827 hsa-miR-183-5p hsa-miR-190a-3p hsa-miR-1910-3p hsa-miR-1976 hsa-miR-200c-5p
hsa-miR-214-3p hsa-miR-221-3p hsa-miR-223-5p hsa-miR-2467-3p hsa-miR-26b-5p hsa-miR-297 hsa-miR-29a-3p hsa-miR-302a-5p hsa-miR-31-3p hsa-miR-3116 hsa-miR-3120-3p hsa-miR-3150a-3p hsa-miR-3152-5p hsa-miR-3160-3p hsa-miR-3163 hsa-miR-3175 hsa-miR-3178 hsa-miR-3191-3p hsa-miR-32-5p hsa-miR-3202 hsa-miR-320a-3p hsa-miR-320e hsa-miR-329-3p hsa-miR-34a-5p hsa-miR-361-3p
hsa-miR-3614-5p hsa-miR-3619-5p hsa-miR-362-3p hsa-miR-363-5p hsa-miR-3665 hsa-miR-3679-3p hsa-miR-3689d hsa-miR-3690 hsa-miR-370-3p hsa-miR-3714 hsa-miR-371a-5p hsa-miR-374a-5p hsa-miR-377-5p hsa-miR-378a-3p hsa-miR-382-3p hsa-miR-383-5p hsa-miR-3924 hsa-miR-3929 hsa-miR-3940-3p hsa-miR-3941 hsa-miR-3976 hsa-miR-410-3p hsa-miR-4254 hsa-miR-4257 hsa-miR-4276
hsa-miR-4279 hsa-miR-4284 hsa-miR-4286 hsa-miR-4291 hsa-miR-4302 hsa-miR-4423-5p hsa-miR-4433a-3p hsa-miR-4434 hsa-miR-4455 hsa-miR-4478 hsa-miR-4483 hsa-miR-4487 hsa-miR-4510 hsa-miR-4516 hsa-miR-4519 hsa-miR-4530 hsa-miR-4533 hsa-miR-4537 hsa-miR-455-3p hsa-miR-4639-3p hsa-miR-4649-3p hsa-miR-4694-5p hsa-miR-4695-5p hsa-miR-4707-3p hsa-miR-4711-3p
hsa-miR-4722-5p hsa-miR-4728-5p hsa-miR-4763-5p hsa-miR-4768-3p hsa-miR-4774-3p hsa-miR-4781-3p hsa-miR-4789-3p hsa-miR-4793-5p hsa-miR-483-5p hsa-miR-485-5p hsa-miR-491-5p hsa-miR-5008-5p hsa-miR-500a-3p hsa-miR-5011-5p hsa-miR-502-5p hsa-miR-5088-3p hsa-miR-511-3p hsa-miR-5196-3p hsa-miR-5197-3p hsa-miR-548e-5p hsa-miR-550a-3p hsa-miR-558 hsa-miR-567 hsa-miR-5690 hsa-miR-5692a
hsa-miR-5703 hsa-miR-574-5p hsa-miR-603 hsa-miR-605-3p hsa-miR-605-5p hsa-miR-6077 hsa-miR-6081 hsa-miR-6083 hsa-miR-6086 hsa-miR-6127 hsa-miR-6129 hsa-miR-6130 hsa-miR-6131 hsa-miR-6133 hsa-miR-6134 hsa-miR-6165 hsa-miR-633 hsa-miR-6499-3p hsa-miR-6500-3p hsa-miR-6501-5p hsa-miR-6511a-5p hsa-miR-6514-3p hsa-miR-6516-5p hsa-miR-662 hsa-miR-665
hsa-miR-6731-5p hsa-miR-6733-3p hsa-miR-6745 hsa-miR-6746-5p hsa-miR-6748-5p hsa-miR-6756-5p hsa-miR-6760-5p hsa-miR-6763-5p hsa-miR-6765-5p hsa-miR-6766-5p hsa-miR-6769a-5p hsa-miR-6769b-5p hsa-miR-6777-3p hsa-miR-6778-3p hsa-miR-6785-5p hsa-miR-6791-3p hsa-miR-6797-5p hsa-miR-6799-5p hsa-miR-6805-5p hsa-miR-6807-5p hsa-miR-6808-5p hsa-miR-6825-5p hsa-miR-6829-3p hsa-miR-6836-3p hsa-miR-6846-5p
hsa-miR-6848-5p hsa-miR-6851-3p hsa-miR-6851-5p hsa-miR-6867-5p hsa-miR-6869-5p hsa-miR-6870-3p hsa-miR-6878-5p hsa-miR-6880-5p hsa-miR-6883-5p hsa-miR-6884-5p hsa-miR-6886-3p hsa-miR-6890-3p hsa-miR-6893-3p hsa-miR-6893-5p hsa-miR-6894-3p hsa-miR-6894-5p hsa-miR-7112-3p hsa-miR-7154-3p hsa-miR-7160-5p hsa-miR-7162-3p hsa-miR-744-3p hsa-miR-761 hsa-miR-765 hsa-miR-766-5p hsa-miR-769-5p
hsa-miR-7847-3p hsa-miR-8085 hsa-miR-8485 hsa-miR-892b hsa-miR-922 hsa-miR-92a-2-5p hsa-miR-92a-3p hsa-miR-939-5p hsa-miR-940 hsa-miR-98-5p
